ribosomal small subunit export from nucleus
Homo sapiens, miEAA, miRPathDB GO Biological process mature

microRNAs (1):
- hsa-miR-100-5p
